MP_ABSENT_TESTES
Mus musculus, MSigDB 2026.2.Mm, Mammalian Phenotype Ontology

absence of the male reproductive glands containing the germ cells

Exact source: MP:0006415

Members (12):
Nr5a1, Emx2, Lhx9, Arvcf, Kiss1r, Wt1, Osr1, Cyth4, Fkbp4, Lhx1, Nhlh2, Penk
